PBX3 (PBX homeobox 3)
Homo sapiens, RegNetwork

Targets (474):
AAMP, AARS1, ABCA11P, ABCA7, ABHD2, ABHD8, ACAP2, ACOT8, ACTR1A, ACTR2, ACYP1, ADIRF, AFAP1L2, AFG2B, AFTPH, AGPAT1, AGTRAP, AK2, AKAP13, AKAP8L, AKTIP, ALKBH5, ALKBH7, AMD1, ANKHD1,
ANKHD1-EIF4EBP3, ANKRD11, ANKRD16, ANKRD27, ANKRD54, ANKZF1, ANP32A, AP2A1, AP4M1, APLP2, APPL1, ARMH1, ARPC1A, ARVCF, ASTN2, ATG9A, ATP5F1B, ATP6AP1, BAZ1B, BBX, BCAS3, BCAS4, BPGM, BTD, C16orf54,
CACNG4, CANX, CAP1, CAPS, CARINH, CBLB, CCDC137, CCDC28B, CCDC61, CCNL2, CCT3, CD19, CD37, CD7, CD79A, CDCA3, CDH15, CDR2, CEACAM21, CEACAM5, CEACAM6, CEBPG, CENPA, CEP131, CEP15,
CGGBP1, CHCHD2, CHCHD7, CHD6, CHD8, CHLSN, CHPF2, CLSTN3, CNFN, CNOT3, COL9A2, COQ8B, CORO1A, CRCT1, CREB3L2, CREB3L4, CRYBG1, CRYZL1, CSF2, CTTNBP2NL, CYB561A3, CYB5A, CYB5R5, CYP1B1, CYTH2,
DARS1, DCAF15, DCAF7, DCTN4, DCUN1D4, DIAPH3, DMKN, DNAJB5, DNM2, DRC10, DRC3, DSC1, DSC2, DSG1, DSG3, EHBP1, EIF2AK3, EIF4A1, ELMO2, ENO1, ENSA, EPM2AIP1, ERAP1, ERCC2, ERI3,
ETFB, ETV5, EVI5L, FAHD2B, FANCA, FANCF, FBH1, FBXO24, FBXW7, FCER2, FHIT, FKBP14, FKBP8, FLAD1, FLG, FMN1, FMNL3, FRMD5, FRYL, FUT3, FXYD3, FYN, G3BP1, GATAD2A, GATAD2B,
GFI1, GJB3, GJB4, GJB5, GLRX5, GOLPH3L, GPR108, GPR132, GRHL3, GSC, GSDMA, GTPBP1, H2AJ, H2AZ2, HAPSTR1, HBP1, HCST, HDAC4, HDGFL2, HIBADH, HIP1, HLA-DMA, HLA-DMB, HLA-DPA1, HLA-DPB1,
HLA-DQA1, HLA-DQA2, HLA-DQB1, HLA-DRA, HLA-DRB1, HLTF, HNRNPAB, HNRNPC, HNRNPK, HNRNPL, HNRNPR, HOXA9, HOXB8, HRAS, HSPA2, HVCN1, HYCC1, ID2, IER5L, IFI27, IFT27, IGFL1, IGFL3, IL4I1, INHBB,
IP6K1, IRAG2, IRF2, IRF8, IRX4, ISOC2, ITFG2, ITGAL, ITGAX, ITSN1, IVL, JUP, KANK3, KAT6B, KCTD7, KCTD9, KDM4B, KDM6A, KHDRBS2, KHSRP, KIAA0930, KIF1B, KLC3, KLF6, KLHL25,
KLK10, KLK11, KLK5, KLK6, KLK7, KLK8, KLK9, KMT5A, KMT5C, KRT1, KRT13, KRT14, KRT15, KRT19, KRT31, KRT5, KRT6A, KRT6C, KRT75, KRTDAP, LAMA3, LAT, LIN37, LMAN2, LMTK2,
LRCH4, LSR, LY86, MACO1, MAF1, MAML1, MAP3K3, MEAK7, MED30, MEIS1, MGAT2, MGLL, MLLT1, MLPH, MMRN2, MPHOSPH8, MPZL1, MRPL18, MRPL20-AS1, MRPL28, MRPL37, MRTFA, MS4A1, MSANTD4, MTOR,
MXD4, MYH10, MYH14, MYH9, MYL2, MYO1B, NAIF1, NAPSA, NBR1, NDUFAF8, NF2, NFATC2IP, NFE2L1, NIPAL3, NOTUM, NPHP4, NPNT, NR3C2, NUBP2, NUMB, NUP98, NXT1, OPTN, ORC2, ORMDL1,
OSBP, OSBPL2, OXLD1, P2RY8, PACSIN2, PANK2, PDE6D, PDIA6, PDP2, PDXP, PDZD7, PGAP2, PGCKA1, PHTF2, PKNOX1, PLAG1, PLCL1, PNKD, POLR3A, POU2F2, PPIA, PPM1B, PPP2CA, PPP3CA, PRC1,
PRKACA, PRKD2, PRMT1, PROM2, PROSER3, PSMB3, PSMB9, PTK2B, PWWP2A, PXMP4, R3HDM1, RAB11B, RAB38, RAB3A, RAB40C, RAB5B, RAB5C, RAB8A, RALGPS1, RBM15, RBM27, RBM39, RFX1, RFX2, RGS9BP,
RHD, RHPN1, RHPN1-AS1, RNASE7, RNF34, RNF5, RNF5P1, ROCK1P1, RPL18A, RPL18AP3, RPL36AL, RPL7, RPLP0, RPN2, RPS11, RPUSD3, RRAGC, RRBP1, RSBN1L, RUNX3, RUVBL1, RWDD4, SAP30L, SBSN, SCAND2P,
SCEL, SDR16C5, SDR42E1, SEPHS2, SERINC2, SFXN3, SHARPIN, SHKBP1, SIN3A, SLC25A25, SLC25A42, SLC26A2, SLC35D4, SLC39A1, SLC39A3, SLC46A3, SLFN5, SMARCA2, SNHG10, SNX32, SP1, SP2, SPATC1L, SPC24, SPIB,
SPN, SPRYD3, SPSB3, SRCAP, SSBP2, ST14, ST6GALNAC2, STIP1, STT3A, SUFU, SULT2A1, TANGO2, TARS2, TCERG1, TDRKH, TEPSIN, TFCP2L1, TINAGL1, TLR1, TLR10, TMEM154, TMEM160, TMEM161A, TMEM45A, TMEM53,
TMEM60, TNFRSF17, TNRC6B, TNS4, TOM1L2, TOP2A, TP53BP1, TPCN1, TRAF2, TRAFD1, TRAPPC11, TRIM32, TRIM35, TSPOAP1, TTBK2, TUBB4B, TXNDC16, UBP1, UGP2, UPK1B, USP5, UVRAG, VPS35, WBP1, WFS1,
XAB2, XG, XPO1, YJU2, ZBTB20, ZC3H6, ZC3H7A, ZCCHC7, ZMYM2, ZMYM5, ZNF101, ZNF141, ZNF143, ZNF174, ZNF281, ZNF519, ZNF555, ZNF564, ZNF687, ZRANB3, ZSCAN32, ZSWIM1, ZSWIM3, ZSWIM4
